Posterior parietal association areas
Mus musculus (genes given as human orthologs), Harmonizome dataset Allen Brain Atlas Adult Mouse Brain Tissue Gene Expression Profiles

Set type: tissue
Association: gene-tissue associations by differential expression of gene across tissues
Measurement: gene expression by in situ hybridization

High expression (376):
NEMP1 TAS2R16 CAMK1G NRXN1 OR9Q1 NPBWR1 WDR54 LDHA MMGT1 LOC728637 MTA1 PFKP GPI SPAM1 FGF6 C2orf80 RSF1 S1PR4 PACSIN1 LSM6 IL17RA R3HDM2 SMTNL1 GPA33 OBP2B
PPME1 STEEP1 HDX ZNF281 ACRV1 PCDHGB3 DHH DMRT2 ACAP1 C1R VTI1A DUSP6 PLEKHA4 ATG13 TOMM40 CLRN1 DCBLD2 BCL2L14 PGK2 MED14 MATR3 GABRR1 OR14J1 ACOT9 TG
KIF2C DHPS DUSP3 GADD45B NOC4L BCDIN3D HOXC12 SKA1 GATD1 NR4A1 HECW2 RAB17 EGR1 SLC27A5 TNNC1 MSRB1 EGR2 EID2 NOP2 DMTN DCTN6 CREBBP CKMT2 CLDN14 SERINC1
CCAR2 GIPC1 FGF9 PIERCE1 PIN4 METTL25B LIN54 HOXD12 PIGW GLT8D2 NDUFAF3 GK TREML2 HMGCR DNAJB5 BBLN CHRM3 SEPTIN1 SATB2 SPRYD7 JPT2 GNA12 OPN1SW KBTBD4 DTX4
ARL16 DCLRE1A EIF4EBP1 GFRA2 IGFBP4 DOHH LMTK2 DCAF5 STAMBP MPHOSPH6 STARD8 RETREG2 LINGO1 ZFP37 CAMP CAMK2A ARHGAP32 NR2C2AP ABCB7 NLN CCNT1 LIPN FLAD1 NMRK2 FRMD6
CDPF1 MBOAT2 EGR3 ARL6IP5 CDCP2 AP4S1 DUSP14 HEATR3 GIT1 CDH19 LIPG CLDN23 DCAF12 SUMO2 PIM3 SRARP LARGE1 PDZRN3 POP1 ERCC6L2 ARNT2 DCLRE1B MSC RAB6A KATNAL1
RPAP3 SYN1 PKN1 ADNP2 SAP30BP CIP2A CYP2R1 FHIP1B TMEM167B IGFN1 CLEC18B ANKRD44 ALDH3A2 LIN28A FBXO41 RGR SENP1 NEU3 DLG1 C11orf68 INSM2 BROX FADD PCDHB4 JSRP1
ADRB1 NPNT VPS13A HPS6 BANP PTPN23 TRIM54 CGGBP1 PREX1 SDHC PPP1R37 TPR CLBA1 RRM2 MADD GPR21 ZDHHC16 CD34 FBXW7 ZNF22 CTRB2 UNC50 ZDHHC8 ZBTB45 KCNH3
HSPG2 USP44 XAB2 CCDC18 AGXT LCLAT1 MTERF2 PTK2 TAS2R13 FPGT SH3BP2 OCSTAMP KLHL41 KCNB1 RGS4 NCALD RILPL2 ASAP1 ITPRID1 KRT80 NCKAP1L SFXN3 CDC27 LGALSL BAG5
SPACA3 UBTD2 MIMS2 PDXP LY6D TRIB1 ADAM18 CCN1 DIAPH3 NOL4 STX1A SPRED1 RANBP9 PTPRN PRPF39 YIPF3 PROCR KLHDC1 HKDC1 ST3GAL5 DKKL1 GSC2 CCDC9 FAM167B TLX3
KRT77 AKIRIN1 TNPO2 TET3 IGFBP6 BIRC7 NKAPL RHPN2 MRPS17 CUX2 PRKD1 RNF214 IER5 UBA1 ABCB6 SEMA3G CYP4A11 EGLN1 FAM76A MYLK3 TTLL11 CYRIB JADE3 MAK16 RADX
DYNLT5 NEIL3 POLR2H GSTK1 SYTL2 FBXL14 WDR64 CDH12 SNAP25 TRA2A PGBDF METTL21C PPM1H CNKSR1 FMR1 FERRY3 POLR2G WDR45B ETV5 VIPR1 PLPP2 LUZP2 KIF21B SAFB ARL4D
CD207 TIMMDC1 FAM20A SELENOK CNTF NMD3 POMGNT1 MYL4 WDR83 NARS2 IL23A CSTF1 PIP5K1C QTMAN SNX15 WDR62 SLC39A10 TNRC18 LARP4B ASIC2 CBX6 LTB FAAH CHMP7 MAGEH1
MAPK4 CDCA2 CDCA3 PPAT IL17A GZF1 DIRAS2 SPATS2L MTARC2 WNT9A STARD3 TBC1D30 TRAPPC6A SPRED2 TRIAP1 PRICKLE1 LCA5L MAP3K5 BTBD10 CACNG3 CPNE8 RBBP4 TEX26 LIMCH1 BPIFB3
MANSC4 ZNF416 NDFIP2 SACK1F BMERB1 DYM ZNF282 CTU1 DOC2A MRPL53 WNT10A MTFR1L ARL13B BORCS6 TAS2R31 LDB2 HSD17B4 MLIP SH3GL2 TERB1 ARFGAP3 VOPP1 IL13 DACT2 USP13
IGSF9B

Low expression (587):
RPL12, TLR7, EBF3, ABCC6, NUBPL, POLD2, MYLK, AGPAT3, SLC25A43, DOCK5, EFEMP1, CNPY1, DTNA, MAOB, ETAA1, PLA2G4A, SLC6A12, SNX22, COL5A2, SOX13, PIGV, AMY2B, ABCG8, TMEM160, ENTPD2,
BTBD16, FCGRT, ARHGAP6, KRT28, ADAM28, ADCY10, STAB1, FOXA1, CXCL10, DLK1, DIPK1C, CLHC1, AIF1L, SEMA3D, P2RY10, PCSK6, ANKRD22, PHACTR2, SMOC1, LGALS8, PLEKHN1, BICC1, CDC25C, ABCA13, PPP1R27,
TGFBR2, HTR5A, PAG1, TRAF3IP2, RYR3, NUP37, MYO15A, LHFPL3, CLEC1B, TADA2A, RINL, ASB15, HNRNPA2B1, ARHGEF10, SERPINH1, ZCCHC4, IL13RA2, CCDC78, ABCG2, MASP2, ART5, RPL28, NAT1, ABHD3, CAPN13,
ABRACL, OSR2, AMDHD2, ZAN, SLC16A10, LRSAM1, ZNF618, ANXA2, MRPS28, AKR1D1, ALS2, LMBR1L, FBXL21P, MEP1B, CD44, ITGB2, TXNIP, GAL, ABHD5, GFAP, TNK1, SLC16A3, NLRC5, TEK, MMUT,
UPK3BL1, ELMO1, ZC2HC1C, CA14, H1-8, GALNT1, CGRRF1, TMEM171, IGSF1, NKAIN4, SLC22A2, SHCBP1, COLEC12, DNAJC1, SLC67A1, IRF1, DPP6, PGM1, PPCS, NACA, ANKRD65, EFCAB7, EIF4G2, SELENOP, SNX20,
GLUD1, DCAF10, IQCK, NELL1, APOOL, TSPEAR, MMP9, SLC28A3, CRYGS, SELENOV, ARPC2, PBX3, PRRX1, HCRTR2, ARL2, AMPD3, CRTAP, BNIPL, CMTM7, EHD4, ABCA12, COX18, GPN3, OR4C3, OR11H6,
ATF3, TYW5, CLDND2, UTP6, PLEKHG2, COL11A1, USP18, A2M, CNN1, HOPX, LYPD3, SERPING1, ANKRD29, STK32A, NAPEPLD, DCP1B, RPN2, PDGFRB, KHK, GPR171, WTIP, TINAG, ZNF384, IL21, WFDC8,
CDK1, TMPRSS12, NUF2, DBI, RASSF2, SYT6, ATP11A, QKI, LRPAP1, GPR37, ELMO3, SLC6A13, C4orf51, KLF1, CYP2J2, CDH5, VPS13C, CCDC6, LYZL1, METTL21A, BPIFA1, SYPL1, SLC39A12, KCNJ13, PDSS2,
DNAJC19, IZUMO1, PPP1R13B, ABCA9, TMPRSS11A, PRIM1, ZDHHC11, AHNAK, FAM227B, MS4A13, C11orf97, LRRC8A, ATP1A2, SVOPL, PPCDC, PAQR6, MORC4, AQP4, TGFB3, HLA-DQA1, CD274, NGDN, PTRHD1, RLIG1, RASGRP3,
LIMK2, MUSTN1, ATP2C2, TOP1MT, BTLA, ZNF658, DBX1, GPR139, SLCO1A2, DDC, FBLIM1, TMEM176A, CXCL12, CATSPERB, SDC4, MATN3, ZUP1, EPCIP, ENOX2, LGALS9B, TIMP3, SCP2D1, N4BP2, RPL17, TMEM38B,
MARVELD3, ZNF420, FIGNL1, ADGRF4, ADGRG7, B4GALT4, SLC8A3, LEF1, SLC67A2, HEATR5B, TMEM35A, TAS2R7, TMLHE, SLC33A1, HMGA1, PACRGL, CCL19, SLC6A11, PAIP2, GSDME, CCT4, UAP1L1, DAAM2, NCS1, PDXK,
BBS2, SLAMF9, CFAP65, UBD, SCARB1, TMEM101, TDRD1, CASKIN2, UGT2B28, GOLIM4, PARVA, MGARP, TWSG1, CUBN, AAAS, CNTFR, NTS, RNF223, GUSB, PLD2, VAT1, GFUS, KRT40, AHR, INPP4B,
NOTCH3, CLDN2, PLCB2, IFT52, ATIC, APOE, ARID1A, EFCC1, CD79A, IDNK, CERS3, PMP22, ZNF518A, TACR3, AUNIP, TRAPPC5, IL17RB, MTRF1L, EFS, GFRA1, ARTN, MYBBP1A, FOXA2, PCYT1A, KRT14,
TBC1D4, STX18, NT5E, ALDOC, TRMT11, DGKA, PIGP, CCDC171, SMTN, CAPSL, MVK, TRPM3, P2RY14, TSHR, ZBTB7C, JMJD8, CD74, FGFRL1, STEAP3, KDELR2, MTAP, TSPAN4, HOXB13, EVA1B, GPR137,
TMEM63A, CBLIF, CMTM5, DENND5A, GPR65, GTF3C1, ERCC6L, ALDH4A1, BCAN, AHCY, CDX2, SHC1, MIMS1, POLR3E, SARNP, OXLD1, VIT, MGME1, ADCY5, SPAG1, MTHFD2L, FXYD3, S100A16, BAMBI, ADAMTS12,
DAAM1, TOP3B, NUDT21, SERPINA9, TANC1, TNFRSF21, DNASE2, EDAR, TBXAS1, SF3A1, GUCY2D, BRS3, RNASET2, ACTBL2, RHOG, CISD2, TBCD, KLHL7, SULT1C3, LY96, TMEM186, CIDEB, INIP, EMP1, SLCO3A1,
UBLCP1, MRPS22, APPL2, UFSP1, SLC22A15, CXCR2, MMEL1, ACCS, FLT1, PRR5L, ITPK1, GJB2, AK8, CARHSP1, CDC42EP5, GJB1, MYBL1, EHD2, TMEM205, GRXCR2, NRG4, GPRC5B, CREBZF, SLC6A16, ZNF598,
CLDN7, LY6G6D, PELO, ECH1, ABCC9, WFDC5, LCOR, PKIA, MITF, TMEM242, PDGFRL, EDDM3B, LAMB2, BPIFA2, LSM12, EXOC6, VPS35L, ECSIT, RAD9B, FRMD4B, PLK3, RET, DES, SMS, KARS1,
GPRC5A, BPIFB4, DDX3X, OR1I1, C1orf74, TMUB1, WSB1, TPPP3, HCN3, PIK3C2B, DPH6, SARDH, TAP1, FIGLA, ZNF503, LRRC18, ABCD4, CHERP, KDM2B, HTR7, CAPZA1, AQP9, COLEC11, TAFAZZIN, KCNK13,
CDH16, EDEM1, TMEM9, GLP1R, VIM, SPOCK2, SEMA6A, LGSN, DALRD3, USP54, CDK5RAP1, GALM, SEZ6L2, NECAB2, DIS3L, RRAD, CYP2E1, LRMDA, GJB5, TMEM225, E4F1, TMEM53, OLIG1, FA2H, NPR1,
ME1, RPL4, SOX5, MMACHC, PCGF1, DCT, STYXL2, CEP112, BIRC3, RFK, SH2D1B, CCDC177, GMPS, TTC34, CFAP161, RFTN1, TRAP1, PEG10, MAPK3, GJA3, ZNHIT6, EMC9, ITIH5, GJC3, TSPAN33,
MRPL45, FGFR1, DRD2, SLC5A3, CD164, BLTP2, PFN4, SLC7A5, SLC22A8, SGPP1, WDR55, GDPD3, DLL1, AURKAIP1, SAMHD1, PEX14, ITGA10, OAS1, GJA1, CD300LG, SCPEP1, MBTD1, SLC4A4, PIGF, PAK2,
AKT1, TCTA, SOS2, VSX2, ATOH1, LARP7, NBR1, CAV1, NPC1, MS4A3, SEBOX, PNPLA6, TMOD3, FOSL1, SLC45A2, SPRR1A, FGF21, WSCD1, CYP1B1, PCF11, CD200R1, SLAMF7, HMGCS2, RBM47, DPYSL3,
GKAP1, AKNA, F2R, PPM1D, RPS12, SMIM8, USO1, CCNE2, KAT2B, HS6ST2, MRPS5, GLO1
